Transcription factor: IKZF1 (IKAROS family zinc finger 1) (part 4 of 4)
Species: Homo sapiens
Database: TFLink, small- and large-scale evidence

Targets, continued:
SLC18B1, SLC19A1, SLC19A2, SLC1A1, SLC1A3, SLC1A4, SLC1A5, SLC20A1, SLC20A2, SLC22A10, SLC22A11, SLC22A13, SLC22A15, SLC22A23, SLC22A31, SLC22A4, SLC22A5, SLC22A7, SLC23A1, SLC23A2, SLC23A3, SLC24A1, SLC24A4, SLC25A1, SLC25A10,
SLC25A11, SLC25A12, SLC25A14, SLC25A15, SLC25A16, SLC25A17, SLC25A18, SLC25A19, SLC25A20, SLC25A21, SLC25A22, SLC25A23, SLC25A24, SLC25A25, SLC25A26, SLC25A27, SLC25A28, SLC25A29, SLC25A3, SLC25A30, SLC25A32, SLC25A35, SLC25A36, SLC25A37, SLC25A38,
SLC25A39, SLC25A4, SLC25A40, SLC25A42, SLC25A43, SLC25A44, SLC25A45, SLC25A46, SLC25A5, SLC25A51, SLC25A6, SLC26A11, SLC26A2, SLC26A4, SLC26A6, SLC26A8, SLC26A9, SLC27A1, SLC27A2, SLC27A3, SLC27A5, SLC27A6, SLC29A1, SLC29A2, SLC29A3,
SLC29A4, SLC2A1, SLC2A11, SLC2A13, SLC2A14, SLC2A2, SLC2A3, SLC2A4, SLC2A5, SLC2A8, SLC2A9, SLC30A3, SLC30A4, SLC30A5, SLC30A6, SLC30A7, SLC30A9, SLC31A1, SLC33A1, SLC33A2, SLC34A1, SLC34A2, SLC35A1, SLC35A2, SLC35A3,
SLC35A4, SLC35A5, SLC35B1, SLC35B2, SLC35B3, SLC35B4, SLC35C1, SLC35D1, SLC35D2, SLC35D4, SLC35E1, SLC35E2A, SLC35E4, SLC35F1, SLC35F2, SLC35F5, SLC35G1, SLC35G2, SLC35G6, SLC35H1, SLC36A1, SLC36A3, SLC36A4, SLC37A1, SLC37A2,
SLC37A3, SLC38A1, SLC38A10, SLC38A2, SLC38A5, SLC38A6, SLC38A7, SLC38A8, SLC38A9, SLC39A1, SLC39A10, SLC39A11, SLC39A12, SLC39A13, SLC39A14, SLC39A2, SLC39A3, SLC39A4, SLC39A5, SLC39A7, SLC39A8, SLC39A9, SLC3A2, SLC40A1, SLC41A1,
SLC41A2, SLC41A3, SLC43A1, SLC43A2, SLC43A3, SLC44A1, SLC44A2, SLC45A1, SLC45A2, SLC45A4, SLC46A1, SLC47A1, SLC47A2, SLC48A1, SLC49A3, SLC49A4, SLC4A1, SLC4A11, SLC4A1AP, SLC4A2, SLC4A5, SLC4A7, SLC4A8, SLC4A9, SLC50A1,
SLC51A, SLC51B, SLC52A2, SLC52A3, SLC5A11, SLC5A2, SLC5A3, SLC5A6, SLC60A1, SLC60A2, SLC61A1, SLC66A2, SLC66A3, SLC67A1, SLC67A2, SLC6A12, SLC6A13, SLC6A19, SLC6A20, SLC6A4, SLC6A6, SLC6A8, SLC6A9, SLC71A1, SLC75A1,
SLC7A1, SLC7A11, SLC7A5, SLC7A6, SLC7A7, SLC7A8, SLC7A9, SLC8A2, SLC8B1, SLC9A1, SLC9A2, SLC9A5, SLC9A6, SLC9A7, SLC9A8, SLC9A9, SLC9B2, SLC9C1, SLC9C2, SLC9D1, SLCO1A2, SLCO2B1, SLCO3A1, SLCO4A1, SLCO4C1,
SLCO5A1, SLF1, SLF2, SLFN11, SLFN12, SLFN12L, SLFN13, SLFN14, SLFN5, SLFNL1, SLIRP, SLIRP-OT1, SLK, SLMAP, SLPI, SLTM, SLU7, SLX4, SLX4IP, SLX9, SMAD1, SMAD2, SMAD3, SMAD4, SMAD5,
SMAD6, SMAD7, SMAGP, SMAP2, SMARCA2, SMARCA4, SMARCA5, SMARCAD1, SMARCAL1, SMARCB1, SMARCC1, SMARCC2, SMARCD1, SMARCD2, SMARCD3, SMARCE1, SMC2, SMC3, SMC4, SMC6, SMCHD1, SMCO1, SMCO4, SMCR8, SMDT1,
SMG1, SMG5, SMG6, SMG7, SMG8, SMG9, SMIM10L1, SMIM10L2A, SMIM10L2B, SMIM12, SMIM13, SMIM14, SMIM15, SMIM19, SMIM20, SMIM22, SMIM24, SMIM29, SMIM3, SMIM30, SMIM9, SMNDC1, SMO, SMOX, SMPD1,
SMPD2, SMPD3, SMPD4, SMPDL3B, SMS, SMTN, SMU1, SMUG1, SMURF1, SMURF2, SMYD2, SMYD3, SMYD4, SMYD5, SNAI1, SNAI2, SNAI3, SNAP23, SNAP29, SNAP47, SNAP91, SNAPC2, SNAPC3, SNAPC5, SNAPIN,
SNCA, SNCG, SND1, SNED1, SNF8, SNIP1, SNORC, SNPH, SNRK, SNRNP200, SNRNP25, SNRNP27, SNRNP35, SNRNP48, SNRNP70, SNRPA, SNRPA1, SNRPB, SNRPB2, SNRPC, SNRPD1, SNRPD2, SNRPD3, SNRPE, SNRPF,
SNRPG, SNRPN, SNTA1, SNTB2, SNTG2, SNU13, SNUPN, SNURF, SNW1, SNX1, SNX10, SNX11, SNX12, SNX14, SNX15, SNX16, SNX17, SNX18, SNX2, SNX20, SNX21, SNX22, SNX24, SNX25, SNX27,
SNX29, SNX3, SNX30, SNX32, SNX33, SNX4, SNX5, SNX6, SNX7, SNX8, SOAT1, SOAT2, SOBP, SOCS1, SOCS2, SOCS3, SOCS4, SOCS5, SOCS6, SOCS7, SOD1, SOD2, SOHLH2, SON, SORBS1,
SORBS2, SORBS3, SORCS2, SORD, SORL1, SORT1, SOS1, SOST, SOSTDC1, SOWAHA, SOWAHC, SOWAHD, SOX10, SOX12, SOX18, SOX5, SOX6, SOX7, SOX8, SP1, SP100, SP110, SP140, SP140L, SP2,
SP3, SP4, SP5, SP6, SP7, SP8, SP9, SPA17, SPAAR, SPACA3, SPACA4, SPACA5, SPACA6, SPACA9, SPACDR, SPAG1, SPAG16, SPAG17, SPAG4, SPAG5, SPAG7, SPAG8, SPAG9, SPART, SPAST,
SPATA1, SPATA12, SPATA13, SPATA2, SPATA20, SPATA21, SPATA24, SPATA31H1, SPATA33, SPATA6, SPATA6L, SPATA7, SPATA9, SPATC1, SPATC1L, SPATS1, SPATS2, SPATS2L, SPC25, SPCS1, SPCS2, SPCS3, SPDL1, SPECC1, SPEF1,
SPEF2, SPEG, SPEM3, SPEN, SPESP1, SPG11, SPG21, SPG7, SPHK1, SPHK2, SPHKAP, SPIB, SPICE1, SPIDR, SPIN1, SPIN2B, SPIN3, SPIN4, SPINDOC, SPINK2, SPINK4, SPINK5, SPINK8, SPINT2, SPIRE1,
SPIRE2, SPMIP4, SPMIP8, SPN, SPNS1, SPNS3, SPO11, SPOCD1, SPOCK2, SPOP, SPOPL, SPOUT1, SPP1, SPPL2A, SPPL2B, SPPL3, SPR, SPRED1, SPRED2, SPRED3, SPRING, SPRR2A, SPRR2D, SPRR4, SPRTN,
SPRY1, SPRY2, SPRY3, SPRY4, SPRYD3, SPRYD4, SPRYD7, SPSB1, SPSB2, SPSB3, SPTA1, SPTAN1, SPTB, SPTBN1, SPTBN2, SPTBN4, SPTBN5, SPTLC1, SPTLC2, SPTSSA, SPTSSB, SPX, SQLE, SQOR, SQSTM1,
SRBD1, SRC, SRCAP, SRCIN1, SRD5A1, SRD5A3, SREBF1, SREBF2, SREK1, SREK1IP1, SRF, SRFBP1, SRGAP1, SRGAP2, SRGAP2B, SRGAP2C, SRGAP3, SRGN, SRI, SRMS, SRP14, SRP19, SRP54, SRP68, SRP72,
SRPK1, SRPK2, SRPK3, SRPRA, SRPX2, SRR, SRRD, SRRM1, SRRM2, SRRM3, SRRM5, SRRT, SRSF1, SRSF10, SRSF11, SRSF2, SRSF3, SRSF4, SRSF5, SRSF7, SRSF8, SRSF9, SRXN1, SS18, SS18L2,
SSB, SSBP1, SSBP2, SSBP3, SSBP4, SSC4D, SSC5D, SSH1, SSH2, SSH3, SSMEM1, SSPN, SSPOP, SSR1, SSR2, SSR3, SSR4, SSRP1, SSTR2, SSTR3, SSTR5, SSU72, SSUH2, SSX2IP, SSX3,
ST13, ST3GAL1, ST3GAL2, ST3GAL3, ST3GAL4, ST3GAL5, ST3GAL6, ST6GAL1, ST6GALNAC1, ST6GALNAC2, ST6GALNAC3, ST6GALNAC4, ST6GALNAC5, ST6GALNAC6, ST7, ST7L, ST8SIA1, ST8SIA2, ST8SIA4, ST8SIA6, STAG1, STAG2, STAG3, STAM, STAM2,
STAMBP, STAMBPL1, STAP1, STAP2, STAR, STARD10, STARD13, STARD3, STARD3NL, STARD4, STARD5, STARD6, STARD7, STARD8, STARD9, STAT1, STAT2, STAT3, STAT4, STAT5A, STAT5B, STAT6, STAU1, STAU2, STBD1,
STC2, STEAP1, STEAP1B, STEAP2, STEAP3, STEEP1, STIL, STIM1, STIM2, STIMATE, STIMATE-MUSTN1, STING1, STIP1, STK10, STK11IP, STK17A, STK17B, STK24, STK25, STK26, STK3, STK32B, STK32C, STK33, STK36,
STK38, STK38L, STK4, STK40, STKLD1, STMN3, STMP1, STN1, STOM, STOML1, STOML2, STON2, STOX1, STPG1, STPG2, STPG4, STRA6, STRADA, STRADB, STRIP2, STRN, STRN3, STRN4, STT3A, STT3B,
STUB1, STUM, STX10, STX11, STX12, STX16, STX16-NPEPL1, STX17, STX18, STX1A, STX1B, STX2, STX3, STX4, STX5, STX6, STX7, STX8, STXBP1, STXBP2, STXBP3, STXBP4, STXBP5, STYK1, STYX,
STYXL1, SUB1, SUCLA2, SUCLG1, SUCLG2, SUCNR1, SUCO, SUDS3, SUFU, SUGCT, SUGP1, SUGP2, SUGT1, SULF1, SULF2, SULT1A1, SULT1A2, SULT2B1, SULT6B1, SUMF1, SUMF2, SUMO1, SUMO2, SUMO3, SUN1,
SUN2, SUN3, SUOX, SUPT16H, SUPT20H, SUPT3H, SUPT4H1, SUPT5H, SUPT7L, SUPV3L1, SURF4, SUSD1, SUSD3, SUSD4, SUV39H1, SUV39H2, SUZ12, SV2A, SV2B, SVBP, SVIL, SVIP, SVOP, SWAP70, SWT1,
SYAP1, SYBU, SYCE2, SYCE3, SYCN, SYCP1, SYCP2, SYCP2L, SYDE1, SYDE2, SYF2, SYK, SYMPK, SYN1, SYNCRIP, SYNE1, SYNE2, SYNE3, SYNGAP1, SYNGR1, SYNGR2, SYNGR3, SYNGR4, SYNJ1, SYNJ2BP,
SYNJ2BP-COX16, SYNM, SYNPO, SYNPO2, SYNPO2L, SYP, SYPL1, SYPL2, SYS1, SYS1-DBNDD2, SYT1, SYT11, SYT14, SYT17, SYT4, SYT5, SYT7, SYT8, SYTL1, SYTL3, SYTL4, SYVN1, SZRD1, SZT2, TAB1,
TAB2, TAB3, TAC1, TAC4, TACC1, TACC2, TACC3, TACO1, TACR1, TACR2, TACSTD2, TADA1, TADA2B, TADA3, TAF1, TAF10, TAF11, TAF12, TAF13, TAF15, TAF1A, TAF1B, TAF1C, TAF1D, TAF2,
TAF4, TAF4B, TAF5, TAF5L, TAF6, TAF6L, TAF7, TAF8, TAF9B, TAFA2, TAFA4, TAFAZZIN, TAGLN2, TAL1, TALDO1, TAMALIN, TANC1, TANC2, TANGO2, TANGO6, TANK, TAOK1, TAOK2, TAOK3, TAP1,
TAP2, TAPBP, TAPBPL, TAPT1, TARBP2, TARDBP, TARS1, TARS2, TAS1R1, TAS2R14, TASL, TASOR2, TATDN1, TATDN2, TATDN3, TAX1BP1, TAX1BP3, TBC1D1, TBC1D10A, TBC1D10B, TBC1D10C, TBC1D12, TBC1D13, TBC1D14, TBC1D15,
TBC1D16, TBC1D17, TBC1D2, TBC1D20, TBC1D22A, TBC1D22B, TBC1D23, TBC1D24, TBC1D2B, TBC1D30, TBC1D31, TBC1D4, TBC1D5, TBC1D7, TBC1D8, TBC1D8B, TBC1D9, TBCA, TBCB, TBCC, TBCCD1, TBCD, TBCE, TBCK, TBK1,
TBKBP1, TBL1X, TBL1XR1, TBL2, TBL3, TBP, TBPL1, TBX1, TBX10, TBX15, TBX18, TBX3, TBX6, TBXA2R, TCAF1, TCAIM, TCEA1, TCEA2, TCEA3, TCEAL8, TCEAL9, TCEANC, TCEANC2, TCERG1, TCF12,
TCF19, TCF23, TCF24, TCF25, TCF3, TCF4, TCF7, TCF7L1, TCF7L2, TCFL5, TCHP, TCIRG1, TCL1B, TCN1, TCN2, TCP1, TCP11, TCP11L1, TCP11L2, TCTN1, TCTN3, TDG, TDO2, TDP1, TDP2,
TDRD1, TDRD10, TDRD12, TDRD3, TDRKH, TEAD1, TEAD2, TEAD3, TEAD4, TEC, TECPR1, TECPR2, TECR, TEDC1, TEDC2, TEF, TEFM, TEK, TEKT5, TELO2, TEN1, TENM4, TENT2, TENT4A, TENT5A,
TENT5B, TENT5C, TEP1, TEPSIN, TERF1, TERF2, TERT, TES, TESC, TESK1, TESK2, TESMIN, TESPA1, TET1, TET2, TET3, TEX10, TEX14, TEX15, TEX19, TEX22, TEX261, TEX264, TEX38, TEX55,
TEX9, TF, TFAM, TFAP2A, TFAP2C, TFAP4, TFB2M, TFCP2, TFDP1, TFDP2, TFE3, TFEB, TFEC, TFF1, TFG, TFIP11, TFPI, TFPT, TFR2, TG, TGFA, TGFB1, TGFB1I1, TGFB2, TGFB3,
TGFBI, TGFBR1, TGFBR2, TGFBR3, TGFBRAP1, TGIF1, TGIF2, TGIF2-RAB5IF, TGM2, TGM5, TGM7, TGOLN2, TGS1, THADA, THAP1, THAP10, THAP3, THAP4, THAP5, THAP6, THAP7, THAP8, THAP9, THBD, THBS1,
THBS3, THBS4, THEM4, THEM6, THEMIS, THEMIS2, THG1L, THNSL2, THOC1, THOC2, THOC3, THOC5, THOC6, THOC7, THOP1, THPO, THRA, THRAP3, THRB, THRSP, THSD1, THTPA, THUMPD1, THUMPD2, THUMPD3,
THY1, TIA1, TIAL1, TIAM1, TIAM2, TICAM1, TICAM2, TICRR, TIE1, TIFA, TIFAB, TIGAR, TIGD1, TIGD2, TIGD3, TIGD4, TIGD5, TIGD6, TIGD7, TIGIT, TIMELESS, TIMM10, TIMM10B, TIMM13, TIMM17A,
TIMM17B, TIMM21, TIMM22, TIMM23, TIMM23B, TIMM29, TIMM44, TIMM8B, TIMM9, TIMMDC1, TIMP1, TIMP2, TINAGL1, TINF2, TIPARP, TIPE1, TIPIN, TIPRL, TJAP1, TJP2, TJP3, TK1, TK2, TKFC, TKT,
TKTL1, TLCD1, TLCD2, TLCD3B, TLCD4, TLCD4-RWDD3, TLCD5, TLDC2, TLE1, TLE2, TLE3, TLE4, TLE5, TLE6, TLK1, TLK2, TLL2, TLN1, TLN2, TLNRD1, TLR1, TLR3, TLR4, TLR5, TLR6,
TLR7, TLR9, TLX1, TLX2, TM2D1, TM2D2, TM2D3, TM4SF1, TM4SF19, TM6SF1, TM7SF2, TM7SF3, TM9SF1, TM9SF2, TM9SF3, TM9SF4, TMA16, TMA7, TMBIM1, TMBIM4, TMBIM6, TMC4, TMC5, TMC6, TMC7,
TMC8, TMCC1, TMCC2, TMCO1, TMCO2, TMCO4, TMCO6, TMED1, TMED2, TMED3, TMED4, TMED5, TMED7, TMED9, TMEM100, TMEM101, TMEM102, TMEM105, TMEM106A, TMEM106B, TMEM106C, TMEM107, TMEM108, TMEM109, TMEM11,
TMEM114, TMEM115, TMEM116, TMEM117, TMEM119, TMEM120A, TMEM120B, TMEM121, TMEM121B, TMEM123, TMEM126A, TMEM126B, TMEM127, TMEM128, TMEM129, TMEM130, TMEM131, TMEM131L, TMEM132A, TMEM132B, TMEM134, TMEM135, TMEM138, TMEM140, TMEM143,
TMEM144, TMEM145, TMEM147, TMEM14A, TMEM14B, TMEM14C, TMEM150A, TMEM150B, TMEM151B, TMEM154, TMEM156, TMEM158, TMEM160, TMEM161A, TMEM161B, TMEM164, TMEM165, TMEM167A, TMEM167B, TMEM168, TMEM169, TMEM170A, TMEM171, TMEM177, TMEM18,
TMEM181, TMEM182, TMEM183A, TMEM184A, TMEM184B, TMEM184C, TMEM185A, TMEM185B, TMEM186, TMEM187, TMEM190, TMEM191B, TMEM192, TMEM198, TMEM200A, TMEM201, TMEM204, TMEM205, TMEM208, TMEM209, TMEM210, TMEM212, TMEM214, TMEM216, TMEM217,
TMEM219, TMEM220, TMEM222, TMEM223, TMEM229B, TMEM230, TMEM231, TMEM232, TMEM234, TMEM235, TMEM237, TMEM238, TMEM239, TMEM242, TMEM243, TMEM245, TMEM247, TMEM248, TMEM25, TMEM250, TMEM252, TMEM253, TMEM255B, TMEM256, TMEM256-PLSCR3,
TMEM259, TMEM26, TMEM260, TMEM263, TMEM265, TMEM266, TMEM267, TMEM268, TMEM272, TMEM273, TMEM33, TMEM37, TMEM38B, TMEM39A, TMEM39B, TMEM40, TMEM41A, TMEM41B, TMEM43, TMEM44, TMEM45A, TMEM50A, TMEM50B, TMEM51, TMEM52,
TMEM53, TMEM54, TMEM59, TMEM60, TMEM62, TMEM63A, TMEM63B, TMEM65, TMEM67, TMEM68, TMEM69, TMEM70, TMEM72, TMEM78, TMEM79, TMEM80, TMEM82, TMEM86A, TMEM87A, TMEM87B, TMEM8B, TMEM9, TMEM91, TMEM92, TMEM94,
TMEM97, TMEM9B, TMIE, TMIGD3, TMOD1, TMOD2, TMOD3, TMPO, TMPPE, TMPRSS11F, TMPRSS3, TMPRSS6, TMPRSS7, TMPRSS9, TMSB10, TMSB15A, TMSB15B, TMSB4X, TMT1A, TMT1B, TMTC1, TMTC2, TMTC3, TMTC4, TMUB1,
TMUB2, TMX1, TMX3, TMX4, TNC, TNF, TNFAIP1, TNFAIP2, TNFAIP3, TNFAIP8, TNFRSF10A, TNFRSF10B, TNFRSF10C, TNFRSF10D, TNFRSF11A, TNFRSF11B, TNFRSF13C, TNFRSF14, TNFRSF17, TNFRSF18, TNFRSF19, TNFRSF1A, TNFRSF1B, TNFRSF21, TNFRSF25,
TNFRSF4, TNFRSF8, TNFRSF9, TNFSF10, TNFSF11, TNFSF12, TNFSF13, TNFSF13B, TNFSF14, TNFSF15, TNFSF4, TNFSF9, TNIK, TNIP1, TNIP2, TNIP3, TNK1, TNK2, TNKS, TNKS2, TNNC1, TNNC2, TNNI2, TNNI3, TNNI3K,
TNNT1, TNNT2, TNPO1, TNPO2, TNPO3, TNRC18, TNRC6A, TNRC6B, TNRC6C, TNS1, TNS2, TNS3, TNS4, TNXB, TOB1, TOB2, TOE1, TOGARAM1, TOLLIP, TOM1, TOM1L1, TOM1L2, TOMM20, TOMM22, TOMM34,
TOMM40, TOMM40L, TOMM5, TOMM6, TOMM7, TOMM70, TOP1, TOP1MT, TOP2A, TOP2B, TOP3A, TOP3B, TOP6BL, TOPBP1, TOPORS, TOR1A, TOR1AIP1, TOR1AIP2, TOR1B, TOR2A, TOR3A, TOR4A, TOX2, TOX4, TP53,
TP53BP1, TP53BP2, TP53I11, TP53I13, TP53I3, TP53INP1, TP53INP2, TP53RK, TP53TG5, TP63, TP73, TPBG, TPCN1, TPD52, TPD52L1, TPD52L2, TPGS1, TPI1, TPK1, TPM1, TPM2, TPM3, TPM4, TPMT, TPO,
TPP1, TPP2, TPPP2, TPR, TPRA1, TPRG1, TPRG1L, TPRKB, TPRN, TPRX1, TPST1, TPST2, TPT1, TPX2, TRA2A, TRA2B, TRABD, TRABD2A, TRABD2B, TRAC, TRADD, TRAF2, TRAF3, TRAF3IP2, TRAF3IP3,
TRAF4, TRAF6, TRAF7, TRAJ10, TRAJ11, TRAJ12, TRAJ19, TRAJ20, TRAJ21, TRAJ22, TRAJ23, TRAJ26, TRAJ27, TRAJ28, TRAJ3, TRAJ4, TRAJ40, TRAJ47, TRAJ49, TRAJ52, TRAJ53, TRAJ54, TRAJ59, TRAJ7, TRAK1,
TRAK2, TRAM1, TRAM2, TRANK1, TRAP1, TRAPPC1, TRAPPC10, TRAPPC11, TRAPPC12, TRAPPC14, TRAPPC2, TRAPPC2B, TRAPPC3, TRAPPC3L, TRAPPC4, TRAPPC5, TRAPPC6A, TRAPPC6B, TRAPPC8, TRAPPC9, TRAT1, TRAV26-1, TRBC1, TRBJ1-4, TRBJ1-5,
TRBJ1-6, TRBJ2-1, TRBJ2-2, TRBV12-5, TRBV13, TRBV16, TRBV27, TRBV29-1, TRBV3-1, TRBV30, TRBV5-1, TRBV7-9, TRDC, TRDJ1, TRDMT1, TREML1, TREML2, TREML4, TRERF1, TREX1, TREX2, TRGJP1, TRGJP2, TRGV1, TRGV2,
TRGV3, TRGV4, TRGV5, TRGV8, TRGV9, TRIAP1, TRIB1, TRIB2, TRIB3, TRIM11, TRIM13, TRIM14, TRIM15, TRIM16, TRIM22, TRIM24, TRIM25, TRIM26, TRIM27, TRIM28, TRIM3, TRIM31, TRIM33, TRIM34, TRIM35,
TRIM36, TRIM37, TRIM38, TRIM39, TRIM4, TRIM40, TRIM41, TRIM44, TRIM45, TRIM46, TRIM47, TRIM5, TRIM52, TRIM56, TRIM58, TRIM59, TRIM6, TRIM6-TRIM34, TRIM62, TRIM63, TRIM65, TRIM66, TRIM67, TRIM68, TRIM69,
TRIM7, TRIM71, TRIM72, TRIM8, TRIM9, TRIML2, TRIO, TRIOBP, TRIP10, TRIP11, TRIP12, TRIP13, TRIP4, TRIP6, TRIQK, TRIR, TRIT1, TRMO, TRMT1, TRMT10A, TRMT10B, TRMT10C, TRMT11, TRMT112, TRMT13,
TRMT1L, TRMT44, TRMT5, TRMT6, TRMT61A, TRMT61B, TRMU, TRNAU1AP, TRPC4, TRPC4AP, TRPM1, TRPM2, TRPM4, TRPM7, TRPM8, TRPS1, TRPT1, TRPV2, TRPV3, TRPV6, TRUB1, TRUB2, TSACC, TSC1, TSC2,
TSC22D1, TSC22D2, TSC22D3, TSC22D4, TSEN15, TSEN2, TSEN34, TSEN54, TSFM, TSG101, TSGA10, TSHR, TSHZ1, TSHZ2, TSKU, TSLIG1, TSLIG2, TSLIG3A, TSLIG3B, TSLIG3C, TSLP, TSN, TSNARE1, TSNAX, TSNAX-DISC1,
TSNAXIP1, TSPAN1, TSPAN10, TSPAN12, TSPAN13, TSPAN14, TSPAN15, TSPAN16, TSPAN17, TSPAN18, TSPAN19, TSPAN3, TSPAN31, TSPAN32, TSPAN33, TSPAN4, TSPAN5, TSPO, TSPOAP1, TSPYL1, TSPYL2, TSPYL4, TSR1, TSR2, TSR3,
TSSC4, TSSK3, TSSK6, TST, TSTD2, TSTD3P, TTBK1, TTBK2, TTC1, TTC12, TTC13, TTC14, TTC17, TTC21A, TTC21B, TTC23, TTC23L, TTC24, TTC27, TTC28, TTC29, TTC3, TTC31, TTC32, TTC33,
TTC36, TTC38, TTC39A, TTC39B, TTC39C, TTC4, TTC5, TTC6, TTC7A, TTC7B, TTC8, TTC9, TTC9C, TTF1, TTI1, TTI2, TTK, TTL, TTLL12, TTLL13, TTLL3, TTLL4, TTLL5, TTLL8, TTLL9,
TTPAL, TTR, TTYH2, TTYH3, TUBA1A, TUBA1B, TUBA1C, TUBA4A, TUBA4B, TUBA8, TUBB, TUBB1, TUBB2A, TUBB2B, TUBB3, TUBB4B, TUBB6, TUBD1, TUBG2, TUBGCP2, TUBGCP3, TUBGCP4, TUBGCP5, TUBGCP6, TUFM,
TUFT1, TULP2, TULP3, TULP4, TUSC2, TUSC3, TUT1, TUT4, TUT7, TVP23A, TVP23B, TWF1, TWF2, TXLNA, TXLNB, TXLNG, TXN, TXN2, TXNDC11, TXNDC12, TXNDC15, TXNDC16, TXNDC2, TXNDC5, TXNDC9,
TXNIP, TXNL1, TXNL4A, TXNL4B, TXNRD1, TXNRD2, TXNRD3, TYK2, TYMP, TYMS, TYRO3, TYROBP, TYSND1, TYW1, TYW1B, TYW3, TYW5, TZMP1, U2AF1L4, U2AF2, U2SURP, UACA, UAP1, UAP1L1, UBA1,
UBA5, UBA52, UBA6, UBA7, UBAC1, UBAC2, UBALD1, UBALD2, UBAP1, UBAP2, UBAP2L, UBASH3A, UBASH3B, UBB, UBC, UBD, UBE2A, UBE2B, UBE2C, UBE2D1, UBE2D2, UBE2D3, UBE2D4, UBE2E1, UBE2E2,
UBE2E3, UBE2F, UBE2F-SCLY, UBE2G1, UBE2G2, UBE2H, UBE2I, UBE2J2, UBE2K, UBE2L3, UBE2L5, UBE2L6, UBE2M, UBE2O, UBE2Q1, UBE2Q2, UBE2Q2P16, UBE2QL1, UBE2R2, UBE2T, UBE2V1, UBE2W, UBE2Z, UBE3A, UBE3B,
UBE3C, UBE3D, UBE4A, UBE4B, UBFD1, UBIAD1, UBL4A, UBL5, UBL7, UBLCP1, UBN2, UBOX5, UBP1, UBQLN4, UBR1, UBR2, UBR3, UBR4, UBR5, UBR7, UBTD1, UBTD2, UBTF, UBXN1, UBXN10,
UBXN11, UBXN2A, UBXN2B, UBXN4, UBXN6, UBXN7, UBXN8, UCHL5, UCK1, UCK2, UCKL1, UCN3, UCP2, UCP3, UEVLD, UFC1, UFL1, UFM1, UFSP1, UGCG, UGDH, UGGT1, UGGT2, UGP2, UGT2A3,
UGT3A2, UHRF1, UHRF2, UIMC1, ULBP1, ULBP3, ULK1, ULK3, ULK4, UMAD1, UMODL1, UNC119, UNC119B, UNC13A, UNC13B, UNC13D, UNC45A, UNC79, UNC80, UNC93B1, UNK, UNKL, UPF1, UPF2, UPF3A,
UPF3B, UPK1B, UPK2, UPK3B, UPK3BL1, UPP1, UPP2, UPRT, UQCC1, UQCC2, UQCC3, UQCC4, UQCC6, UQCR10, UQCR11, UQCRB, UQCRC1, UQCRC2, UQCRQ, URB1, URB2, URGCP, URM1, UROD, UROS,
USE1, USF1, USF2, USF3, USH1G, USHBP1, USO1, USP1, USP10, USP11, USP12, USP13, USP15, USP16, USP18, USP2, USP20, USP21, USP22, USP24, USP25, USP27X, USP28, USP3, USP30,
USP31, USP32, USP33, USP35, USP36, USP37, USP38, USP39, USP4, USP40, USP41P, USP42, USP43, USP44, USP45, USP46, USP47, USP48, USP49, USP5, USP50, USP51, USP53, USP54, USP6NL,
USP7, USP8, USP9X, USPL1, UST, UTP11, UTP14A, UTP15, UTP18, UTP20, UTP23, UTP25, UTP3, UTP4, UTP6, UTRN, UTS2, UTS2B, UVRAG, UVSSA, UXS1, VAC14, VAMP1, VAMP2, VAMP3,
VAMP4, VAMP5, VAMP7, VAMP8, VANGL1, VANGL2, VAPA, VARS1, VARS2, VASH1, VASH2, VASN, VASP, VAT1, VAV1, VAV2, VAV3, VAX2, VBP1, VCAM1, VCF1, VCF2, VCL, VCP, VCPIP1,
VCPKMT, VCX2, VDAC1, VDAC2, VDAC3, VDR, VEGFA, VEGFB, VEGFC, VEPH1, VEZF1, VEZT, VGF, VGLL2, VGLL4, VHL, VIL1, VILL, VIM, VIPAS39, VIPR1, VIPR2, VIRMA, VKORC1, VKORC1L1,
VLDLR, VMA22, VMAC, VMP1, VNN2, VOPP1, VPREB1, VPS11, VPS13A, VPS13B, VPS13C, VPS13D, VPS16, VPS18, VPS25, VPS26A, VPS26B, VPS26C, VPS28, VPS29, VPS33A, VPS33B, VPS35, VPS35L, VPS36,
VPS37A, VPS37B, VPS37C, VPS37D, VPS41, VPS45, VPS4A, VPS4B, VPS50, VPS51, VPS52, VPS53, VPS54, VPS72, VPS9D1, VRK1, VRK2, VRK3, VRTN, VSIG10, VSIG10L, VSIG2, VSIG4, VSIR, VSTM2A,
VSTM2L, VSTM4, VTA1, VTI1A, VTI1B, VTN, VWA1, VWA3A, VWA5A, VWA5B2, VWA7, VWA8, VWC2L, VWCE, VWDE, VWF, VXN, WAC, WAPL, WARS1, WARS2, WAS, WASF1, WASF2, WASHC2A,
WASHC2C, WASHC3, WASHC4, WASHC5, WASL, WBP1, WBP11, WBP1L, WBP2, WBP4, WDCP, WDFY1, WDFY2, WDFY3, WDFY4, WDHD1, WDPCP, WDR1, WDR11, WDR12, WDR13, WDR18, WDR19, WDR20, WDR24,
WDR25, WDR26, WDR27, WDR31, WDR33, WDR35, WDR36, WDR37, WDR4, WDR41, WDR44, WDR45, WDR45B, WDR46, WDR5, WDR53, WDR54, WDR55, WDR59, WDR5B, WDR62, WDR7, WDR70, WDR72, WDR73,
WDR74, WDR75, WDR76, WDR77, WDR81, WDR82, WDR83, WDR83OS, WDR86, WDR87, WDR89, WDR90, WDR91, WDSUB1, WDTC1, WEE1, WFDC10A, WFDC2, WFDC3, WFIKKN2, WHAMM, WHR1, WHRN, WIPF1, WIPF2,
WIPI1, WIPI2, WIZ, WLS, WNK1, WNK2, WNK4, WNT1, WNT10A, WNT10B, WNT11, WNT2B, WNT4, WNT5A, WNT5B, WRAP53, WRAP73, WRN, WRNIP1, WSB1, WSB2, WSCD1, WSCD2, WT1, WTAP,
WWC1, WWC2, WWC3, WWOX, WWP1, WWP2, WWTR1, XAF1, XBP1, XDH, XIAP, XIRP1, XKR6, XKR7, XKR8, XKR9, XKRX, XPA, XPC, XPNPEP1, XPNPEP2, XPNPEP3, XPO1, XPO4, XPO5,
XPO6, XPO7, XPOT, XPR1, XRCC1, XRCC2, XRCC5, XRCC6, XRN2, XRRA1, XTBD1, XXYLT1, XYLB, XYLT1, XYLT2, YAE1, YAF2, YAP1, YARS1, YARS2, YBEY, YBX1, YBX2, YBX3, YEATS4,
YES1, YIF1A, YIF1B, YIPF1, YIPF2, YIPF3, YIPF6, YJU2, YJU2B, YKT6, YLPM1, YME1L1, YOD1, YPEL1, YPEL2, YPEL3, YPEL4, YPEL5, YRDC, YTHDC1, YTHDC2, YTHDF1, YTHDF2, YTHDF3, YWHAB,
YWHAE, YWHAG, YWHAH, YWHAQ, YWHAZ, YY1AP1, ZACN, ZAP70, ZAR1L, ZBBX, ZBED1, ZBED11, ZBED2, ZBED4, ZBED5, ZBED6, ZBED8, ZBED8L, ZBP1, ZBTB1, ZBTB11, ZBTB12, ZBTB14, ZBTB17, ZBTB18,
ZBTB20, ZBTB21, ZBTB22, ZBTB24, ZBTB25, ZBTB26, ZBTB3, ZBTB32, ZBTB33, ZBTB34, ZBTB35, ZBTB37, ZBTB38, ZBTB4, ZBTB40, ZBTB41, ZBTB42, ZBTB43, ZBTB45, ZBTB47, ZBTB49, ZBTB5, ZBTB6, ZBTB7A, ZBTB7B,
ZBTB7C, ZBTB8A, ZBTB9, ZC2HC1A, ZC2HC1C, ZC3H10, ZC3H11A, ZC3H12A, ZC3H12C, ZC3H12D, ZC3H13, ZC3H15, ZC3H18, ZC3H3, ZC3H4, ZC3H6, ZC3H7A, ZC3H7B, ZC3H8, ZC3HAV1, ZC3HAV1L, ZC3HC1, ZCCHC14, ZCCHC18, ZCCHC2,
ZCCHC24, ZCCHC4, ZCCHC7, ZCCHC8, ZCCHC9, ZCRB1, ZCWPW1, ZCWPW2, ZDHHC1, ZDHHC12, ZDHHC13, ZDHHC14, ZDHHC16, ZDHHC17, ZDHHC18, ZDHHC19, ZDHHC2, ZDHHC21, ZDHHC23, ZDHHC24, ZDHHC4, ZDHHC5, ZDHHC6, ZDHHC7, ZDHHC8,
ZDHHC9, ZEB1, ZEB2, ZER1, ZFAND1, ZFAND2A, ZFAND2B, ZFAND3, ZFAND4, ZFAND5, ZFAND6, ZFAT, ZFC3H1, ZFHX2, ZFHX3, ZFHX4, ZFP1, ZFP28, ZFP36, ZFP36L1, ZFP36L2, ZFP37, ZFP41, ZFP62, ZFP64,
ZFP69B, ZFP90, ZFP91, ZFP91-CNTF, ZFPL1, ZFPM1, ZFPM2, ZFR, ZFTA, ZFTRAF1, ZFX, ZFYVE1, ZFYVE16, ZFYVE19, ZFYVE21, ZFYVE26, ZFYVE27, ZFYVE28, ZFYVE9, ZG16, ZG16B, ZGLP1, ZGPAT, ZGRF1, ZHX1,
ZHX1-C8orf76, ZHX2, ZHX3, ZIC1, ZIC4, ZIK1, ZKSCAN1, ZKSCAN2, ZKSCAN3, ZKSCAN4, ZKSCAN5, ZKSCAN8, ZMAT2, ZMAT3, ZMAT5, ZMIZ1, ZMIZ2, ZMPSTE24, ZMYM1, ZMYM2, ZMYM3, ZMYM4, ZMYM5, ZMYM6, ZMYND11,
ZMYND12, ZMYND15, ZMYND19, ZMYND8, ZNF10, ZNF100, ZNF101, ZNF106, ZNF107, ZNF112, ZNF114, ZNF117, ZNF12, ZNF121, ZNF133, ZNF136, ZNF138, ZNF14, ZNF142, ZNF143, ZNF146, ZNF148, ZNF155, ZNF16, ZNF160,
ZNF165, ZNF169, ZNF17, ZNF174, ZNF175, ZNF177, ZNF18, ZNF180, ZNF181, ZNF182, ZNF184, ZNF19, ZNF195, ZNF197, ZNF2, ZNF20, ZNF200, ZNF202, ZNF205, ZNF207, ZNF212, ZNF213, ZNF214, ZNF215, ZNF217,
ZNF219, ZNF22, ZNF221, ZNF223, ZNF224, ZNF225, ZNF226, ZNF227, ZNF23, ZNF230, ZNF232, ZNF233, ZNF234, ZNF235, ZNF236, ZNF24, ZNF248, ZNF25, ZNF250, ZNF251, ZNF253, ZNF254, ZNF256, ZNF26, ZNF260,
ZNF263, ZNF264, ZNF266, ZNF268, ZNF273, ZNF274, ZNF276, ZNF277, ZNF280A, ZNF280D, ZNF281, ZNF282, ZNF283, ZNF284, ZNF285, ZNF286A, ZNF286B, ZNF287, ZNF292, ZNF296, ZNF3, ZNF30, ZNF300, ZNF302, ZNF304,
ZNF311, ZNF318, ZNF32, ZNF320, ZNF321P, ZNF322, ZNF324, ZNF324B, ZNF326, ZNF329, ZNF331, ZNF333, ZNF334, ZNF335, ZNF337, ZNF33A, ZNF33B, ZNF34, ZNF341, ZNF343, ZNF346, ZNF347, ZNF35, ZNF350, ZNF354A,
ZNF354B, ZNF358, ZNF362, ZNF366, ZNF367, ZNF37A, ZNF383, ZNF384, ZNF385A, ZNF385C, ZNF391, ZNF394, ZNF395, ZNF396, ZNF397, ZNF398, ZNF404, ZNF407, ZNF408, ZNF41, ZNF410, ZNF414, ZNF416, ZNF417, ZNF418,
ZNF419, ZNF420, ZNF423, ZNF425, ZNF428, ZNF43, ZNF430, ZNF431, ZNF432, ZNF433, ZNF436, ZNF438, ZNF439, ZNF44, ZNF440, ZNF441, ZNF442, ZNF443, ZNF444, ZNF445, ZNF446, ZNF449, ZNF45, ZNF451, ZNF454,
ZNF460, ZNF461, ZNF467, ZNF470, ZNF473, ZNF474, ZNF48, ZNF480, ZNF484, ZNF485, ZNF487, ZNF490, ZNF491, ZNF496, ZNF500, ZNF501, ZNF502, ZNF503, ZNF506, ZNF507, ZNF510, ZNF511, ZNF511-PRAP1, ZNF512, ZNF512B,
ZNF513, ZNF514, ZNF516, ZNF517, ZNF518A, ZNF518B, ZNF521, ZNF524, ZNF526, ZNF527, ZNF529, ZNF530, ZNF532, ZNF540, ZNF541, ZNF543, ZNF544, ZNF547, ZNF548, ZNF551, ZNF552, ZNF554, ZNF555, ZNF557, ZNF559,
ZNF561, ZNF563, ZNF564, ZNF565, ZNF566, ZNF567, ZNF568, ZNF569, ZNF570, ZNF572, ZNF573, ZNF574, ZNF575, ZNF576, ZNF579, ZNF580, ZNF581, ZNF582, ZNF583, ZNF584, ZNF585A, ZNF585B, ZNF586, ZNF587B, ZNF589,
ZNF592, ZNF593, ZNF594, ZNF596, ZNF597, ZNF605, ZNF606, ZNF608, ZNF609, ZNF613, ZNF614, ZNF615, ZNF616, ZNF618, ZNF619, ZNF620, ZNF622, ZNF623, ZNF624, ZNF625, ZNF625-ZNF20, ZNF627, ZNF628, ZNF629, ZNF630,
ZNF638, ZNF639, ZNF641, ZNF644, ZNF646, ZNF652, ZNF653, ZNF654, ZNF655, ZNF658, ZNF66, ZNF662, ZNF664, ZNF668, ZNF669, ZNF670, ZNF670-ZNF695, ZNF671, ZNF672, ZNF674, ZNF675, ZNF678, ZNF680, ZNF682, ZNF684,
ZNF687, ZNF688, ZNF689, ZNF69, ZNF691, ZNF692, ZNF695, ZNF696, ZNF697, ZNF699, ZNF700, ZNF701, ZNF703, ZNF704, ZNF705A, ZNF705EP, ZNF706, ZNF707, ZNF709, ZNF71, ZNF710, ZNF711, ZNF713, ZNF716, ZNF717,
ZNF718, ZNF721, ZNF724, ZNF736, ZNF738, ZNF74, ZNF740, ZNF746, ZNF747, ZNF749, ZNF75A, ZNF75D, ZNF76, ZNF761, ZNF763, ZNF766, ZNF768, ZNF77, ZNF770, ZNF771, ZNF772, ZNF773, ZNF774, ZNF775, ZNF778,
ZNF780A, ZNF780B, ZNF782, ZNF783, ZNF784, ZNF785, ZNF786, ZNF788P, ZNF789, ZNF79, ZNF790, ZNF791, ZNF792, ZNF799, ZNF8, ZNF800, ZNF804A, ZNF805, ZNF808, ZNF81, ZNF814, ZNF816, ZNF821, ZNF823, ZNF827,
ZNF83, ZNF830, ZNF831, ZNF836, ZNF839, ZNF84, ZNF841, ZNF843, ZNF844, ZNF846, ZNF85, ZNF850, ZNF852, ZNF860, ZNF862, ZNF865, ZNF875, ZNF878, ZNF888, ZNF891, ZNF91, ZNF92, ZNF93, ZNFX1, ZNHIT1,
ZNHIT2, ZNHIT3, ZNHIT6, ZNRD2, ZNRF1, ZNRF2, ZNRF3, ZP1, ZP3, ZPBP, ZPBP2, ZPR1, ZRANB2, ZRANB3, ZSCAN12, ZSCAN16, ZSCAN18, ZSCAN2, ZSCAN20, ZSCAN22, ZSCAN23, ZSCAN25, ZSCAN26, ZSCAN30, ZSCAN31,
ZSCAN32, ZSCAN5A, ZSCAN9, ZSWIM1, ZSWIM4, ZSWIM5, ZSWIM7, ZSWIM8, ZSWIM9, ZUP1, ZW10, ZWILCH, ZWINT, ZXDC, ZYG11A, ZYG11B, ZYX, ZZEF1, ZZZ3
